microRNA set: PIP4K2B
Species: Homo sapiens
Database: miEAA, NPInter mature

microRNAs (19):
hsa-miR-200b-3p, hsa-miR-200c-3p, hsa-miR-300, hsa-miR-302b-3p, hsa-miR-302d-3p, hsa-miR-30a-3p, hsa-miR-30b-3p, hsa-miR-30c-1-3p, hsa-miR-30d-3p, hsa-miR-30e-3p, hsa-miR-338-3p, hsa-miR-371a-3p, hsa-miR-373-3p, hsa-miR-381-3p, hsa-miR-429, hsa-miR-494-3p, hsa-miR-505-3p, hsa-miR-616-3p, hsa-miR-619-3p
